sensory perception of hot stimulus
Mus musculus, Gene Ontology annotations

The series of events required for an organism to receive a hot temperature stimulus, convert it to a molecular signal, and recognize and characterize the signal.

Identifier: GO:0062036
Parent terms: is a thermoception
Child terms with annotated genes: detection of hot stimulus involved in thermoception (1)
Aspect: biological process
Evidence codes: ISO sequence orthology

Genes annotated directly (2):
- Grm5 (glutamate receptor, metabotropic 5): involved in, ISO
- Ngf (nerve growth factor): involved in, ISO

Further genes annotated to more specific terms (1):
Wdr47
